# GOBP_RELEASE_OF_SEQUESTERED_CALCIUM_ION_INTO_CYTOSOL

Organism: Homo sapiens
Source: MSigDB 2026.2.Hs, GO biological process

release of sequestered calcium ion into cytosol

Members (116):
- PLCL1 (phospholipase C like 1 (inactive))
- GHITM (growth hormone inducible transmembrane protein)
- JPH3 (junctophilin 3)
- ITPR3 (inositol 1,4,5-trisphosphate receptor type 3)
- PLCH2 (phospholipase C eta 2)
- MIR93 (microRNA 93)
- TMEM38B (transmembrane protein 38B)
- CCR5 (C-C motif chemokine receptor 5)
- ASPH (aspartate beta-hydroxylase)
- FKBP1B (FKBP prolyl isomerase 1B)
- IL13 (interleukin 13)
- F2 (coagulation factor II, thrombin)
- SLC8B1 (solute carrier family 8 member B1)
- LACRT (lacritin)
- SRI (sorcin)
- SELENON (selenoprotein N)
- CCR7 (C-C motif chemokine receptor 7)
- MIR133A1 (microRNA 133a-1)
- APLNR (apelin receptor)
- FASLG (Fas ligand)
- DDIT3 (DNA damage inducible transcript 3)
- PLCH1 (phospholipase C eta 1)
- SLC8A1 (solute carrier family 8 member A1)
- PLCL2 (phospholipase C like 2)
- GP1BA (glycoprotein Ib platelet subunit alpha)
- CCL21 (C-C motif chemokine ligand 21)
- FKBP1C (FKBP prolyl isomerase family member 1C)
- CALM3 (calmodulin 3)
- BDKRB1 (bradykinin receptor B1)
- PLCE1 (phospholipase C epsilon 1)
- CCL19 (C-C motif chemokine ligand 19)
- P2RY6 (pyrimidinergic receptor P2Y6)
- PLCB4 (phospholipase C beta 4)
- PLCB3 (phospholipase C beta 3)
- CXCR3 (C-X-C motif chemokine receptor 3)
- TGFB1 (transforming growth factor beta 1)
- CALM2 (calmodulin 2)
- SNCA (synuclein alpha)
- TRDN (triadin)
- JPH2 (junctophilin 2)
- NPSR1 (neuropeptide S receptor 1)
- FGF2 (fibroblast growth factor 2)
- HTR2B (5-hydroxytryptamine receptor 2B)
- PTK2B (protein tyrosine kinase 2 beta)
- F2RL3 (F2R like thrombin or trypsin receptor 3)
- CAMK2D (calcium/calmodulin dependent protein kinase II delta)
- CXCL9 (C-X-C motif chemokine ligand 9)
- PKD2 (polycystin 2, transient receptor potential cation channel)
- JPH4 (junctophilin 4)
- HRC (histidine rich calcium binding protein)
- GP1BB (glycoprotein Ib platelet subunit beta)
- CXCL10 (C-X-C motif chemokine ligand 10)
- HTR2C (5-hydroxytryptamine receptor 2C)
- CACNA1C (calcium voltage-gated channel subunit alpha1 C)
- NOL3 (nucleolar protein 3)
- PRKACA (protein kinase cAMP-activated catalytic subunit alpha)
- FLNA (filamin A)
- GP5 (glycoprotein V platelet)
- PTPRC (protein tyrosine phosphatase receptor type C)
- CX3CL1 (C-X3-C motif chemokine ligand 1)
- TMEM38A (transmembrane protein 38A)
- RYR3 (ryanodine receptor 3)
- PDPK1 (3-phosphoinositide dependent protein kinase 1)
- TRPC1 (transient receptor potential cation channel subfamily C member 1)
- GSTO1 (glutathione S-transferase omega 1)
- JPH1 (junctophilin 1)
- TMEM65 (transmembrane protein 65)
- ERO1A (endoplasmic reticulum oxidoreductase 1 alpha)
- CASQ1 (calsequestrin 1)
- CAPN3 (calpain 3)
- DMD (dystrophin)
- DIAPH1 (diaphanous related formin 1)
- CHERP (calcium homeostasis endoplasmic reticulum protein)
- DRD2 (dopamine receptor D2)
- LCK (LCK proto-oncogene, Src family tyrosine kinase)
- NTSR1 (neurotensin receptor 1)
- IBTK (inhibitor of Bruton tyrosine kinase)
- XCL1 (X-C motif chemokine ligand 1)
- CD19 (CD19 molecule)
- ITGB3 (integrin subunit beta 3)
- CCL3 (C-C motif chemokine ligand 3)
- TRPM2 (transient receptor potential cation channel subfamily M member 2)
- PDE4D (phosphodiesterase 4D)
- CALML3 (calmodulin like 3)
- KCNK16 (potassium two pore domain channel subfamily K member 16)
- GPER1 (G protein-coupled estrogen receptor 1)
- RYR1 (ryanodine receptor 1)
- F2R (coagulation factor II thrombin receptor)
- CLIC2 (CLIC family member 2)
- LYN (LYN proto-oncogene, Src family tyrosine kinase)
- AKAP6 (A-kinase anchoring protein 6)
- CALM1 (calmodulin 1)
- ANK2 (ankyrin 2)
- PLCG1 (phospholipase C gamma 1)
- DHRS7C (dehydrogenase/reductase 7C)
- PLCG2 (phospholipase C gamma 2)
- CEMIP (cell migration inducing hyaluronidase 1)
- TPCN2 (two pore segment channel 2)
- MIR1-1 (microRNA 1-1)
- CASQ2 (calsequestrin 2)
- HTR2A (5-hydroxytryptamine receptor 2A)
- GSTM2 (glutathione S-transferase mu 2)
- RYR2 (ryanodine receptor 2)
- LETM1 (leucine zipper and EF-hand containing transmembrane protein 1)
- PLCB1 (phospholipase C beta 1)
- ATP1A2 (ATPase Na+/K+ transporting subunit alpha 2)
- DRD1 (dopamine receptor D1)
- ITPR1 (inositol 1,4,5-trisphosphate receptor type 1)
- ITPR2 (inositol 1,4,5-trisphosphate receptor type 2)
- FKBP1A (FKBP prolyl isomerase 1A)
- THY1 (Thy-1 cell surface antigen)
- PLCB2 (phospholipase C beta 2)
- CACNA1S (calcium voltage-gated channel subunit alpha1 S)
- UBASH3B (ubiquitin associated and SH3 domain containing B)
- GP9 (glycoprotein IX platelet)
- CXCL11 (C-X-C motif chemokine ligand 11)

Exact source: GO:0051209
